Organism: Homo sapiens
Source: Harmonizome dataset CCLE Cell Line Gene Mutation Profiles
Set type: cell line
Association: gene-cell line associations by mutation of gene in cell line
Measurement: gene mutation by hybrid capture sequencing

Genes (102):
- LRP1 (LDL receptor related protein 1)
- BRIP1 (BRCA1 interacting DNA helicase 1)
- BRSK2 (BR serine/threonine kinase 2)
- MMP20 (matrix metallopeptidase 20)
- TLN1 (talin 1)
- NCAM1 (neural cell adhesion molecule 1)
- MSH3 (mutS homolog 3)
- PGGT1B (protein geranylgeranyltransferase type I subunit beta)
- FLI1 (Fli-1 proto-oncogene, ETS transcription factor)
- NSD2 (nuclear receptor binding SET domain protein 2)
- RECQL4 (RecQ like helicase 4)
- CSMD3 (CUB and Sushi multiple domains 3)
- COL14A1 (collagen type XIV alpha 1 chain)
- BTG1 (BTG anti-proliferation factor 1)
- ITGB1 (integrin subunit beta 1)
- ETV1 (ETS variant transcription factor 1)
- ACACA (acetyl-CoA carboxylase alpha)
- MYLK (myosin light chain kinase)
- TEK (TEK receptor tyrosine kinase)
- ADAM28 (ADAM metallopeptidase domain 28)
- MAF (MAF bZIP transcription factor)
- PKN3 (protein kinase N3)
- STK31 (serine/threonine kinase 31)
- NAV3 (neuron navigator 3)
- NFATC1 (nuclear factor of activated T cells 1)
- TMEM123 (transmembrane protein 123)
- TCF21 (transcription factor 21)
- F8 (coagulation factor VIII)
- CEP43 (centrosomal protein 43)
- ERBB4 (erb-b2 receptor tyrosine kinase 4)
- CHD9 (chromodomain helicase DNA binding protein 9)
- FN1 (fibronectin 1)
- PGR (progesterone receptor)
- SETDB1 (SET domain bifurcated histone lysine methyltransferase 1)
- HNF1A (HNF1 homeobox A)
- MAML3 (mastermind like transcriptional coactivator 3)
- PRKDC (protein kinase, DNA-activated, catalytic subunit)
- NEK3 (NIMA related kinase 3)
- DYRK1A (dual specificity tyrosine phosphorylation regulated kinase 1A)
- NEK2 (NIMA related kinase 2)
- ILK (integrin linked kinase)
- PTPRD (protein tyrosine phosphatase receptor type D)
- RET (ret proto-oncogene)
- VEGFC (vascular endothelial growth factor C)
- CXCL12 (C-X-C motif chemokine ligand 12)
- CDK11B (cyclin dependent kinase 11B)
- FAAP20 (FA core complex associated protein 20)
- NTRK3 (neurotrophic receptor tyrosine kinase 3)
- GUCY2C (guanylate cyclase 2C)
- TRPS1 (transcriptional repressor GATA binding 1)
- TLE1 (TLE family member 1, transcriptional corepressor)
- CTNNB1 (catenin beta 1)
- ALPK2 (alpha kinase 2)
- PAX3 (paired box 3)
- TNFRSF10B (TNF receptor superfamily member 10b)
- TRIM33 (tripartite motif containing 33)
- TTN (titin)
- CDH3 (cadherin 3)
- LRP1B (LDL receptor related protein 1B)
- ALPK1 (alpha kinase 1)
- PIP4K2A (phosphatidylinositol-5-phosphate 4-kinase type 2 alpha)
- EDNRA (endothelin receptor type A)
- TRRAP (transformation/transcription domain associated protein)
- ITPR2 (inositol 1,4,5-trisphosphate receptor type 2)
- FLNA (filamin A)
- COQ8A (coenzyme Q8A)
- KLK7 (kallikrein related peptidase 7)
- GLI3 (GLI family zinc finger 3)
- LRRK2 (leucine rich repeat kinase 2)
- ADAM10 (ADAM metallopeptidase domain 10)
- PDK4 (pyruvate dehydrogenase kinase 4)
- IRAK3 (interleukin 1 receptor associated kinase 3)
- SMARCA4 (SWI/SNF related BAF chromatin remodeling complex subunit ATPase 4)
- TNRC6B (trinucleotide repeat containing adaptor 6B)
- CNTRL (centriolin)
- NEK11 (NIMA related kinase 11)
- RPN1 (ribophorin I)
- AAK1 (AP2 associated kinase 1)
- DACH1 (dachshund family transcription factor 1)
- GRIA3 (glutamate ionotropic receptor AMPA type subunit 3)
- HSP90B1 (heat shock protein 90 beta family member 1)
- NFIA (nuclear factor I A)
- FMN2 (formin 2)
- NCOA3 (nuclear receptor coactivator 3)
- CTSS (cathepsin S)
- MAP3K1 (mitogen-activated protein kinase kinase kinase 1)
- LRP2 (LDL receptor related protein 2)
- SEPTIN5 (septin 5)
- STK10 (serine/threonine kinase 10)
- NR1H2 (nuclear receptor subfamily 1 group H member 2)
- AURKC (aurora kinase C)
- MRTFA (myocardin related transcription factor A)
- CREB3L2 (cAMP responsive element binding protein 3 like 2)
- FLT4 (fms related receptor tyrosine kinase 4)
- TP53 (tumor protein p53)
- HIF1A (hypoxia inducible factor 1 subunit alpha)
- CLTCL1 (clathrin heavy chain like 1)
- ASPH (aspartate beta-hydroxylase)
- KDR (kinase insert domain receptor)
- ADGRG4 (adhesion G protein-coupled receptor G4)
- COQ8B (coenzyme Q8B)
- EPHA6 (EPH receptor A6)

Gene set: NCIH1092
disease: carcinoma; classic small cell lung cancer (lung primary) (Cell Line Ontology, CLO_0007980)
